Set: Microdeletion 15q11.2
Species: Homo sapiens
Database: Enrichr library Rare Diseases AutoRIF ARCHS4 Predictions
Set type: genes associated with a disease
Resource: https://amp.pharm.mssm.edu/geneshot/

Genes (200):
ABI2, ADAM22, ADCY1, ADD2, ADGRB2, ADGRB3, AGAP1, AK5, AKAP6, ANK2, APBA1, APBA2, APBB1, APC, APLP1, ARHGAP21, ARHGEF9, ARNT2, ATCAY, ATP1A3, ATP2B3, ATP6V0A1, ATP9A, B3GAT1, BMERB1,
BRSK1, BSN, C14orf132, CACNB4, CADM2, CADM3, CAMKV, CAMSAP2, CDK5R1, CELF3, CEP170, CHN1, CLASP2, CLIP3, CLVS2, CNTN1, CORO2B, CRMP1, CTNNA2, CTNND2, DCLK1, DIRAS1, DIRAS2, DLG2, DLG4,
DLGAP1, DNAJC6, DNM1, DNM3, DOCK3, DPYSL5, DYNC1H1, DYNC1I1, DYNC1LI2, EIF4G3, ENC1, ENO2, EPB41L1, FAM131B, FAXC, FEZ1, FGF13, FNBP1L, FUT9, FXYD6, FZD3, GABBR1, GALNT17, GDI1, GNAO1,
GRIA1, GRIA2, GRIN2B, HECTD4, HECW1, HPCAL4, INPP5F, ITSN1, KALRN, KCNA2, KCNC2, KCNJ9, KCNQ2, KCNQ3, KIF1A, KIF1B, KIF21A, KIF3A, KIF3C, KIF5A, KIF5C, KLC1, LONRF2, LSAMP, MAP1A,
MAP2, MAPT, MAST1, MCF2L, MYEF2, MYO5A, MYT1L, NAP1L3, NAPB, NCAM1, NCS1, NDFIP1, NDRG4, NFASC, NGRN, NMNAT2, NOS1AP, NOVA1, NPTXR, NRCAM, NREP, NRXN1, NRXN2, NSG2, OLFM1,
PAFAH1B1, PCLO, PDZD4, PEX5L, PGAP1, PHF24, PIANP, PJA2, PNMA2, PNMA8A, PPFIA2, PPP2R2B, PPP2R2C, PREPL, PTK2, PTPN5, PTPRD, RAB3A, RAB3C, RAB6B, RBFOX2, RIMS3, RP3-403A15.5, RTN1, RTN3,
RUFY3, SCAMP5, SCD5, SCN2A, SCN3B, SCN8A, SCRN1, SEPTIN3, SERINC1, SHC3, SLC12A5, SLC1A2, SLC22A17, SLC4A8, SLC6A17, SNAP25, SNAP91, SPAG9, SPIN1, SPTAN1, SRGAP3, STMN4, STOX2, STX1B, STXBP1,
SULT4A1, SV2A, SYN2, SYP, SYT1, SYT11, TMEM130, TMEM151B, TMEM59L, TMOD2, TNKS, TRIM2, TSPAN7, TTC3, TTLL7, TUB, TUBA1A, TUBB2A, TUBB2B, UNC13A, UNC80, USP22, VSNL1, YWHAG, YWHAH
